Organism: Homo sapiens
Source: ChEA3 tissue library, all tissues
Content: genes co-expressed with the factor in samples of this tissue

Co-expressed genes (300):
LMOD1, AC027682.1, PCBP2, RP11-123K3.4, RP11-403I13.4, CSPG4P13, SSPN, OR2C3, CTD-2547E10.6, RP11-382B18.5, SPTLC1P1, AC131097.4, YTHDF3, VPS11, TNS1, GPR79P, CICP14, RP11-343C2.9, NFAT5, RP11-23J9.7, ZSWIM8, NBPF1, SRCAP, SRRM2, BMS1P3,
AC004381.8, KIAA0040, SYNM, NFIC, WDTC1, EFCAB14, TRIOBP, CSPG4P11, NUMA1, RP11-505K9.4, FAM238A, MYADM, RP11-1223D19.2, PDPR, ENPP7P4, RAB5B, WFIKKN2, BMS1P7, HGSNAT, NEURL4, RP11-106M3.2, NFIX, XX-FW81066F1.2, TNS2, PDPK2P,
CTD-2313N18.7, TBC1D2B, SERTM2, SELENON, WNK1, ZBTB45P1, POLR1HASP, SH3PXD2A, PDPK1, AC090958.5, R3HDM2, NFATC3, ACKR5, CAPN3, PPP1R2, RP11-392E22.5, RP11-885B4.2, RP11-1221G12.2, CSPG4P10, RP11-458D21.5, RP11-248C1.3, MAN2A2, POLR2A, EP300, PINK1,
CSNK1G1, CREBBP, FMO2, SMARCA2, CD99P1, CDK3, CREB3L2, PTCHD3P1, RP5-937E21.8, LENG8, RP11-73B2.6, LRRC32, BET1L, RNASE4, AF011889.5, SASH1, MEF2D, CLSTN2, DVL3, CALCOCO1, RP11-903H12.5, MAML2, RP11-50E11.2, PHF21A, MTCL2,
POLDIP2, NCOR2, LMO7, PDXDC1, RP11-274B21.2, POM121, HAPSTR1, TGOLN2, CTDSP2, SNX18P2, RP11-848G14.2, LTBP3, PHF12, GS1-600G8.4, YLPM1, CRAMP1, BMS1P4, EPAS1, TPP1, ZMIZ1, AC005779.2, SP1, GOLGA8M, KIZ, PRSS51,
DEFB109D, RP11-508N22.9, ANKRD62P1, SORBS3, AC093724.2, ZP3RP, CECR7, PPP1R9B, SMG7, CAMTA2, DENND2B, BAZ2A, MYL9, MED13L, RUNX1, POM121L9P, PER1, ATN1, LRRC8B, WDR26, RP11-574E24.3, SMURF1, RP11-141C7.5, AKAP13, SLC9A1,
C1QTNF3-AMACR, PATL1, CTNND1, EIF4ENIF1, FBRS, PDGFRB, PFN1P3, NR1D1, RP11-303G3.6, LMAN1L, RP11-206L10.8, PTPN21, PKD1L3, HCG22, TRAPPC10, ZBTB4, ARHGAP35, LAMA2, HIVEP2, ANKHD1-EIF4EBP3, ATXN2L, NID1, PPTC7, PGM5, ZHX3,
SKI, RERE, RP11-124L9.2, PPP1R2P1, AK1, RP11-697N18.3, AMOTL1, RNF169, NUTM2D, WASH5P, RP11-15B24.3, FOXN3, MUC22, SNX18P26, LTBP2, KLF9, BMS1P2, FMOD, CCDC196, FNDC3B, SETD1B, YAP1, C1orf116, UBXN8, KMT2D,
UBR4, CCDC179, BGN, HCG27, RPRD2, MARF1, SSC5D, SNX1, ANTXRL, ATP2B4, CIC, PBX2, MAP4, TSSK1B, GFOD3P, RPTN, HOXB3, SMG1, LRP1, ADAM20P1, ATP11A, GOLGA8K, SEC16B, KDM2A, ZNRF2P2,
RAB11FIP5, SF1, SCAMP1, EGFLAM, LTBP4, ADAMTSL4, ARHGEF6, SERTAD2, AC023908.1, MLXIP, IGFBP7, RP11-96C23.11, ZNF609, PFN1P6, LIMD1, MYLK, RNASE11, MED12, ZCCHC24, TNXB, OGT, AC010547.9, TRIP12, RP11-141C7.2, MPRIP,
SUPT6H, TLN1, AFF1, RP11-322N21.2, LAMB2, HECTD4, ITGA9, GARIN4, AC213203.1, PRKACA, ANO6, CTD-2104P17.1, LPP, DDX17, ZFP41, CSPG4P5, NBR1, LIAT1, IFITM4P, ELK4, AQP1, AL365273.1, PODN, RBM5, ALX3,
FAM91A1, NEURL1B, RP11-206L10.2, ADGRA2, IRAG1, ARHGEF2, PLXND1, RP11-402G3.3, CST13P, RIPOR1, RP11-402G3.5, TMEM63A, EHD2, GATAD2B, PRR12, HMCN2, MUC7, BAHCC1, MSN, PACS1, AKNAD1, RBMS2, SNED1, TEX21P, NEK9

Transcription factor: ATF7 (activating transcription factor 7)
